methylmalonic aciduria and homocystinuria type cblG
Xenopus laevis, Alliance of Genome Resources disease annotations

A methylmalonic acidemia that is characterized by megaloblastic anemia, lethargy, failure to thrive, developmental delay, intellectual deficit and seizures, has material basis in homozygous or compound heterozygous mutation in the MTR gene on chromosome 1q43 that causes an inborn error of vitamin B12 metabolism.

Identifier: DOID:0050733
Parent terms: is a Methylmalonic Aciduria and Homocystinuria; is a amino acid metabolic disorder
Evidence codes: IEA electronic annotation

Associated genes (1):
- mtr.L (5-methyltetrahydrofolate-homocysteine methyltransferase L homeolog): implicated via orthology, IEA based on MTR (Hsa)
